Organism: Rattus norvegicus
Source: Gene Ontology annotations
Aspect: molecular function
Evidence codes: EXP inferred from experiment; IBA biological aspect of ancestor; IEA electronic annotation; ISO sequence orthology

Genes annotated directly (1):
- Mpst: enables, EXP PMID:8910318; EXP PMID:9749958; IEA; IBA; 1 more

GO term: 3-mercaptopyruvate sulfurtransferase activity
Catalysis of the reaction: 2-oxo-3-sulfanylpropanoate + [thioredoxin]-dithiol = [thioredoxin]-disulfide + hydrogen sulfide + pyruvate + H+. Note that 2-oxo-3-sulfanylpropanoate is also known as 3-mercaptopyruvate.
Identifier: GO:0016784
Synonyms: 3-mercaptopyruvate sulphurtransferase activity; mercaptopyruvate sulfurtransferase activity
Parent terms: is a sulfurtransferase activity
